Gene list: Werner Syndrome
Species: Homo sapiens
Database: Enrichr library DisGeNET
Set type: genes associated with a disease
Resource: https://www.disgenet.org

Genes (95):
CDKN2A ENOSF1 H2AX GRAP2 HOXA3 HOXA1 HOXA10 MON2 SLC2A1 MRE11 WRNIP1 MYC WRN HOXA7 MTG1 BRCA1 LIG4 HFM1 ANK1 IGFBP3 HOXA9 HOXA11 HOXA@ HOXA6 IL1A
RECQL4 TAGLN COL3A1 AIMP2 HOXA5 EXD3 PLG TIMP1 IL1B CREBBP PRPF19 POLD1 FN1 TP53 APOA1 ATR DHX9 MTOR PRKAR1A GCK PARP1 SLC20A1 DKC1 LMNA FEN1
RPS6KA3 CDKN1A HOXA4 CASP1 NBN EEF1A2 DCN CAT SLC35G1 ABL1 HOXA13 RIMS2 ADIPOQ SIRT6 POLB SERPINE1 GYPA RPS3 CRK ICAM1 RNF19A TFRC MAPK14 INSR PCNA
EFEMP1 IGF2 LOXL2 AHSA1 POLDIP2 CDC42 MAPK1 SSBP1 MMRN1 RAD51 POU1F1 CALCA ACE BLM MECP2 FANCD2 RECQL CES2 CKMT2 TGFB1
